CREB3L4 (cAMP responsive element binding protein 3 like 4)
Homo sapiens, ChEA3 tissue library, innate immunity

Content: genes co-expressed with the factor in samples of this tissue

Co-expressed genes (300):
HAUS1, DHPS, AIP, MCM5, COQ6, NABP2, QARS, RPS18P12, DNAJC19, PRMT7, RPS18, TRPT1, RPL3, TMEM80, KIZ, UFC1, CKS1B, B9D2, METTL17, RPS3, MRPL9, KICS2, RPLP0, RPL15, IDH3B,
ELP5, RPS5, TARS2, NUDT7, RNF5, POLR1H, LETMD1, TMEM143, HAT1, TMEM109, POP5, RACK1, RPUSD3, APOBEC3C, RPL13A, HACL1, PXMP4, RPL10A, RITA1, ASF1B, NUDT22, OGFOD2, APEH, RP11-220D10.1, RPL12P8,
SIT1, TDP1, DUS2, NT5DC1, NDUFAF7, PRPS2, UBL7, TMEM39B, RP5-827C21.1, RP11-778D9.4, NUDT5, DTYMK, COMMD3, SNRNP40, CCDC51, UQCC6, RAD51C, RNASEH2A, IMP3, TNFRSF17, LSM2, ACACB, NUBP2, EEF1B2P6, POLM,
CDCA7L, DCTPP1, PDK3, KLHDC3, TFB1M, NUP37, ANAPC5, MIF4GD, SKP2, RPL7P9, ADSL, TMEM218, RPL7A, KIF22, RPSA, ARHGEF39, ZSCAN16, FANCG, THYN1, C16orf95, NOA1, RP11-134G8.6, MPG, HAX1, CDK5RAP1,
RPS9P1, ACSS1, CORO1A, MUTYH, ANKZF1, RWDD2B, BCAS3, SIVA1, TMEM106C, PMF1, LRR1, PDCD6, MCEE, RPL7, CENPM, RBBP7, ATP5MC2, AL161905.1, MRPS18A, RPL19, MED30, OIP5, VPS25, FUZ, RPL18,
CASP2, ITGB3BP, MAP4K1, RP11-423H2.1, HDAC1, RPS6, TNS4, YDJC, AGMAT, RPL31, MRPS31, MRPL34, TKFC, SYS1, ARHGAP9, POC1A, ATP5F1C, CHRNA5, ZNF280D, EEF1GP2, CBX7, RP11-467L13.4, MMS19, PCNA, C19orf48P,
PRIMPOL, TIMM17B, CNPY3, RPS3A, SHMT1, TMEM42, CCDC22, RNF113A, P2RY8, LSM4, PIH1D1, MRRF, MRPS18C, CFAP68, PEX39, RP11-467H10.1, COPS5, HSD17B10, PPP1CA, SIRT5, GAPDHP72, POLR3K, SERGEF, MRPS18B, TAMM41,
RPSAP12, SHMT2, SPC24, TMEM223, CHEK2, ZDHHC12, POMC, C15orf61, PRKAB1, RPL29, MYG1, TMLHE, PGAP2, IGBP1, SNRPD2, TUFM, ZDHHC4, WDR76, SNU13, BOLA1, RPS16, PPOX, FLI1, RPA3, RPL8,
LPAR5, CLPP, SLC25A5, RP11-333E13.2, PEX2, TSTD1, BTK, DPY30, CYBC1, SCAP, NCAPH2, CAVIN3, EXOSC5, RPS12, NXT1, TMEM14B, TYSND1, QNG1, MRPL49, RP11-42D20.1, PDE6B, HMBS, ACAA1, RPL9P8, SLC25A38,
SNAPC5, AACSP1, RPS13, MITD1, AK2, MDP1, DUT, MRPL16, MGME1, METTL5, PSMB8, RPS27P23, USP39, ARL11, NTPCR, CDKN3, RPL8P2, CRLF3, MYCBP, RP11-587D21.1, YPEL3, IRF3, RAD51D, DHRS1, SH2D6,
TEX264, TOMM6, CTC-559E9.6, EIPR1, MPST, RP11-400K9.1, SH2D3C, NUP210, GMPR2, ARIH2OS, MRPL37, TMEM216, OR3A1, CDC45, HDDC3, MAF1, NTHL1, AC096664.1, RPSAP15, HJURP, SLC25A53, MRPL10, ORAI3, RPL30, RPL30P4,
BLNK, KIF18B, MCMDC2, DGUOK, WDR83OS, CCNF, NPRL2, EIF2B1, NACA, GSTP1, H4C3, LYPLAL1, ATP5PO, ZNF157, TXN2, ARMC12, RIDA, ZNF18, TADA1, RPSAP39, TMCO6, EXOSC1, POLD4, DHRS7B, MRPL57
